GO term: long-term synaptic depression
Species: Homo sapiens
Database: Gene Ontology annotations
Description: A process that modulates synaptic plasticity such that synapses are changed resulting in the decrease in the rate, or frequency of synaptic transmission at the synapse.
Identifier: GO:0060292
Synonyms: long term synaptic depression
Parent terms: is a regulation of synaptic plasticity; is a negative regulation of synaptic transmission
Aspect: biological process
Evidence codes: IBA biological aspect of ancestor; IEA electronic annotation; ISS sequence or structural similarity

Genes annotated directly (6):
- CD38 (CD38 molecule): involved in, IEA
- PRRT1 (proline rich transmembrane protein 1): involved in, ISS; IEA
- SHANK2 (SH3 and multiple ankyrin repeat domains 2): involved in, ISS PMID:22699620
- SLC24A1 (solute carrier family 24 member 1): involved in, IBA
- SLC24A2 (solute carrier family 24 member 2): involved in, IBA
- SORCS2 (sortilin related VPS10 domain containing receptor 2): involved in, IEA

Genes annotated directly: involved in, ISS (6):
ARF1, CTNNB1, DLG4, PICK1, PLK2, PTEN
